Gene list: Cataract skeletal anomalies
Species: Homo sapiens
Database: Enrichr library Rare Diseases AutoRIF ARCHS4 Predictions
Set type: genes associated with a disease
Resource: https://amp.pharm.mssm.edu/geneshot/

Genes (200):
ABL1, ACIN1, ACTN4, ADCY6, ADD1, ADGRA2, AFF4, AKT1, AMOTL1, ANAPC2, ANKRD52, AP3D1, ARHGAP35, ARHGDIA, ARHGEF11, ARHGEF17, ASXL1, ATN1, ATP2A2, ATRN, ATXN2L, BAG6, BCAR1, BLTP2, CARM1,
CCAR2, CDC42BPB, CDC42EP1, CHERP, CHPF2, CIC, CICP14, CLUH, CNOT12, COL5A1, CPSF1, CPSF7, CSNK1D, CUL7, DAG1, DAPK3, DIDO1, DVL3, DYNC1H1, EEF2, EFEMP2, EIF4G1, EP400, ERF, EVC,
EXOC7, FAM168B, FKBP10, FLNA, FYCO1, FZR1, GANAB, GBF1, GCN1, GPR107, GTF3C1, H6PD, HCFC1, HDLBP, HECTD4, HMGXB3, HNRNPUL1, HTT, HUWE1, ILF3, INPPL1, INTS1, KANK2, KDM5C, KHSRP,
KIF13A, KIF1C, KIRREL1, KMT2B, LAMB1, LAMB2, LAMC1, LENG8, LRP1, LRP5, LTBP3, LZTR1, LZTS2, MACF1, MAP4, MAST2, MAVS, MCM3AP, MEGF8, MFN2, MGRN1, MICAL3, MOGS, MPRIP, MTCL2,
MTOR, MYH9, MYO18A, MYO1C, NCOR2, NDST1, NEURL4, NFE2L1, NFIC, NID1, NOMO1, NOP9, NOTCH2, NPLOC4, NUMA1, OGDH, PCNX3, PHRF1, PIEZO1, PKD1P1, PLCG1, PLOD1, PLXNA1, PLXNB2, POFUT2,
POLR2A, POM121, POM121C, PPP6R2, PRKACA, PRPF8, PRR12, PRRC2A, PRRC2B, PTK7, PTOV1, PTPN23, PTPRS, RAB11FIP3, RAI1, RNF40, RP11-958N24.1, RPTOR, RRBP1, RTEL1, RTEL1-TNFRSF6B, SBF1, SCAF1, SCRIB, SEC16A,
SEC61A1, SETD1A, SH3PXD2A, SKI, SLC12A4, SLC38A10, SLC39A7, SLC4A2, SMG5, SMG6, SMTN, SNX33, SPEG, SPTAN1, SPTBN1, SRCAP, SRRM2, STRN4, SUPT6H, SVIL, SYMPK, TAOK2, TBC1D9B, TCF20, TEAD1,
TIMP2, TLN1, TMEM63B, TNRC18, TNS2, TRIO, TRIP12, TRRAP, UBA1, UBR4, UPF1, URB1, USP19, USP24, WASH5P, WNK1, ZBTB12, ZBTB47, ZC3H7B, ZCCHC24, ZNF592, ZNF629, ZNF646, ZNF865, ZSWIM8
